# Hemangioma of the lip

Organism: Homo sapiens
Source: Human Phenotype Ontology gene annotations

A vascular malformation located in the lip that is related to vascular endothelial cell hyperplasia.

Genes with this phenotype in their diseases (1):
- GNA14 (G protein subunit alpha 14): Tufted angioma (ORPHA:1063, occasional)

Identifier: HP:0031490
Parent terms: is a Hemangioma; is a Vascular malformation of the lip
